# Aneurysm of aortic root

Organism: Homo sapiens
Source: DisGeNET, all sources
Class: Anatomical Abnormality

Score 0.1 to 0.3 (39):
FBN1 TGFB2 ACTA2 COL3A1 CYP11B1 CYP17A1 DNMT3A ELN ENG FBN2 FOXE3 KCNH1 LMNA LOX SMAD3 MAT2A MYH11 MYLK POR PRKG1 TGFB3 TGFBR1 TGFBR2 TGFBR3 TPM2
TPM3 MFAP5 CHST3 TMEM94 PIGN B3GAT3 ROBO4 NDE1 PACS1 VPS11 SLC2A10 ANGPTL6 MYPN ANTXR2

UMLS: C1298820
